Organism: Candida dubliniensis CD36
Source: Gene Ontology annotations
Aspect: molecular function
Evidence codes: IEA electronic annotation

Genes annotated directly: enables, IEA (30):
- ADAEC (Adaecp)
- CD36_01080
- CD36_04270
- CD36_17440 (putative SUMT)
- CD36_17710 (putative SUMT)
- CD36_17900 (protein-arginine N-methyltransferase)
- CD36_19380
- CD36_20840 (tRNA (guanine(9)-N(1))-methyltransferase)
- CD36_21630
- CD36_23130 (uncharacterized protein)
- CD36_25770 (tRNA:m4X modification enzyme)
- CD36_29480 (rRNA (cytosine-C5-)-methyltransferase)
- CD36_29640 (tRNA (cytosine-5-)-methyltransferase)
- CD36_33800
- CD36_35230
- CD36_44200 (protein-lysine N-methyltransferase)
- CD36_53390 (uncharacterized protein)
- CD36_53440 (diphthine synthase)
- CD36_62440 (uncharacterized protein)
- CD36_70150
- CD36_83260
- CD36_85110 (tRNA (guanine-N2-)-methyltransferase)
- CD36_87310
- COQ5
- ERG6 (sterol 24-C-methyltransferase)
- NOP1
- RRP8 (25S rRNA (adenine645-N1)-methyltransferase)
- RSM22 (mitochondrial 37S ribosomal protein RSM22)
- SAM4 (S-adenosylmethionine-homocysteine S-methyltransferase)
- SPB1 (27S pre-rRNA (guanosine2922-2'-O)-methyltransferase)

Further genes annotated to more specific terms (20):
BUD23 CD36_04650 CD36_08980 CD36_09710 CD36_26940 CD36_28860 CD36_29460 CD36_35075 CD36_43570 CD36_61240 CMT1 COQ3 DIM1 HMT1 OPI3 RMT2 SET2 TRM1 TRM2 TRM9

GO term: methyltransferase activity
Catalysis of the transfer of a methyl group to an acceptor molecule.
Identifier: GO:0008168
Parent terms: is a transferase activity, transferring one-carbon groups
Child terms with annotated genes: C-methyltransferase activity (2); N-methyltransferase activity (4); O-methyltransferase activity (2); S-methyltransferase activity (1); RNA methyltransferase activity (12); protein methyltransferase activity (6); S-adenosylmethionine-dependent methyltransferase activity (17)
